purine ribonucleotide binding
Xenopus tropicalis, Gene Ontology annotations

Binding to a purine ribonucleotide, any compound consisting of a purine ribonucleoside that is esterified with (ortho)phosphate or an oligophosphate at any hydroxyl group on the ribose moiety.

Identifier: GO:0032555
Parent terms: is a purine nucleotide binding; is a ribonucleotide binding
Child terms with annotated genes: adenyl ribonucleotide binding (1510); guanyl ribonucleotide binding (373)
Aspect: molecular function
Further genes annotated only to more specific terms: 1875
Evidence codes: IEA electronic annotation

Genes annotated directly (1):
- dapk1 (death associated protein kinase 1): enables, IEA
